Organism: Danio rerio
Source: Alliance of Genome Resources disease annotations
Evidence codes: IEA electronic annotation

Associated genes (2):
- tmem237b (transmembrane protein 237b): implicated via orthology, IEA based on TMEM237 (Hsa)
- tmem237a (transmembrane protein 237a): implicated via orthology, IEA based on TMEM237 (Hsa)

Disease: Joubert syndrome 14
A Joubert syndrome characterized by severe mental retardation, hypoplasia of the cerebellar vermis and molar tooth sign on brain imaging, hypotonia, abnormal breathing pattern in infancy, and dysmorphic facial features that has material basis in homozygous or compound heterozygous mutation in the TMEM237 gene on chromosome 2q33.
Identifier: DOID:0110983
Synonyms: JBTS14
Parent terms: is a Joubert syndrome; is a intellectual disability
